# WRKY50 (AT5G26170) (part 1 of 4)

Organism: Arabidopsis thaliana
Source: AGRIS AtRegNet

DAP-seq targets, PMID 27203113 (10153):
2-Cys Prx B, 4CL3, 4CL5, 5-FCL, 5PTASE13, 5PTase14, A/N-InvB, A/N-InvC, A/N-InvF, AAC2, AAC3, AACT1, AAE13, AAE18, AAE7, AAO3, AAP1, AAP3, AAP4, AAP5, AAP6, AAP8, AAPT2, AARE, AAS,
AAT1, AATP1, ABA2, ABA3, ABA4, ABC1, ABCA10, ABCA12, ABCA3, ABCA7, ABCA9, ABCB1, ABCB11, ABCB12, ABCB15, ABCB16, ABCB17, ABCB2, ABCB22, ABCB24, ABCB27, ABCB4, ABCB9, ABCC10, ABCC11,
ABCC12, ABCC13, ABCC2, ABCC3, ABCC4, ABCD1, ABCE3, ABCF1, ABCG1, ABCG11, ABCG12, ABCG13, ABCG14, ABCG16, ABCG21, ABCG22, ABCG24, ABCG25, ABCG26, ABCG28, ABCG29, ABCG3, ABCG31, ABCG32, ABCG33,
ABCG34, ABCG38, ABCG4, ABCG40, ABCG41, ABCG43, ABCI12, ABCI17, ABCI9, ABF4, ABH1, ABI4, ABIL4, ABO3, ABO6, ABR1, ABS2, ACA1, ACA10, ACA11, ACA3, ACA4, ACA5, ACA8, ACBP5,
ACD2, ACD5, ACD6, ACDO1, ACHT4, ACHT5, ACI1, ACL, ACL5, ACLA-1, ACLA-2, ACLA-3, ACO2, ACO3, ACR10, ACR12, ACS, ACS1, ACS11, ACS2, ACS5, ACS6, ACS7, ACS8, ACS9,
ACT12, ACT8, ACX1, ACX4, ACX5, ACYB-2, ADC1, ADF10, ADF11, ADF2, ADF3, ADF5, ADH1, ADK1, ADNT1, ADR1, ADR1-L1, ADR1-L2, ADT1, ADT5, AER, AFB2, AFB5, AFH14, AFO,
AFP3, AFR, AG, AGC1.7, AGC2-1, AGD1, AGD13, AGD4, AGD8, AGD9, AGK2, AGL101, AGL104, AGL12, AGL13, AGL15, AGL16, AGL20, AGL24, AGL29, AGL36, AGL41, AGL42, AGL48, AGL6,
AGL66, AGL71, AGL72, AGL79, AGL8, AGL82, AGL87, AGL89, AGL91, AGL97, AGO10, AGO4, AGO6, AGO7, AGO9, AGP15, AGP16, AGP18, AGP2, AGP20, AGP22, AGP26, AGP30, AGP4, AGP40,
AGP5, AGP6, AGP9, AGT3, AHBP-1B, AHG1, AHG2, AHL1, AHP1, AHP2, AHP5, AIG1, AIG2L, AIL6, AIR12, AIR3, AIR9, AK-HSDH I, AK-HSDH II, AK-LYS1, AKINBETA1, AKN2, AKR4C11, AL3, AL4,
ALAAT2, ALB1, ALD1, ALDH12A1, ALDH22A1, ALDH3F1, ALDH6B2, ALDH7B4, ALF4, ALF5, ALG10, ALG12, ALIS5, ALMT12, ALMT9, ALP, ALPHA DOX2, alpha-ADR, ALY1, ALY2, ALY4, AME3, AMP1, AMSH1, AMSH2,
AMT1;1, AMT1;2, AMT1;3, AMT1;4, AMT2, AMY1, AMY3, ANAC087, ANK, ANL2, ANNAT3, ANNAT4, ANT, ANT1, AO1, AOP1, AP1, AP2, AP3, AP4.3A, APA1, APC2, APC3, APD1, APE1,
APG12B, APG8A, APG9, APK, APK2A, APK2B, APL, APM1, APPR6, APR1, APRL4, APRL5, APRR2, APRR6, APS3, APT3, APT4, APTX, APX6, APY1, AR401, ARA6, ARAC5, ARAD1, ARC5,
ARCK1, AREB3, ARF1, ARF10, ARF11, ARF14, ARF19, ARF2, ARF20, ARF21, ARF6, ARFB1B, ARFB1C, ARGAH1, ARGOS, ARI13, ARI5, ARI7, ARI9, ARIA, ARL2, ARO4, ARP4, ARP8, ARR11,
ARR4, ARR6, ARR9, ARV1, AS1, AS2, ASA1, ASB1, ASE1, ASG1, ASG5, ASG7, ASHH3, ASHR2, ASL15, ASML2, ASN3, ASP1, ASP2, ASPG1, ASPGA1, AST56, ASY2, ASY3, AT-HSFB2B,
AT1G01100, AT1G01115, AT1G01150, AT1G01180, AT1G01250, AT1G01310, AT1G01320, AT1G01390, AT1G01471, AT1G01500, AT1G01540, AT1G01660, AT1G01670, AT1G01940, AT1G01980, AT1G02030, AT1G02040, AT1G02070, AT1G02260, AT1G02270, AT1G02360, AT1G02380, AT1G02391, AT1G02410, AT1G02460,
AT1G02470, AT1G02490, AT1G02540, AT1G02590, AT1G02610, AT1G02650, AT1G02710, AT1G02740, AT1G02750, AT1G02990, AT1G03070, AT1G03180, AT1G03210, AT1G03260, AT1G03280, AT1G03290, AT1G03370, AT1G03390, AT1G03440, AT1G03457, AT1G03590, AT1G03610, AT1G03620, AT1G03650, AT1G03660,
AT1G03720, AT1G03740, AT1G03820, AT1G03910, AT1G03982, AT1G04030, AT1G04040, AT1G04090, AT1G04140, AT1G04150, AT1G04171, AT1G04230, AT1G04330, AT1G04360, AT1G04425, AT1G04430, AT1G04490, AT1G04501, AT1G04555, AT1G04625, AT1G04645, AT1G04680, AT1G04684, AT1G04720, AT1G04778,
AT1G04790, AT1G04900, AT1G04970, AT1G04990, AT1G05020, AT1G05085, AT1G05136, AT1G05170, AT1G05220, AT1G05240, AT1G05350, AT1G05450, AT1G05510, AT1G05550, AT1G05575, AT1G05577, AT1G05650, AT1G05670, AT1G05675, AT1G05700, AT1G05785, AT1G05840, AT1G05910, AT1G05920, AT1G05925,
AT1G05950, AT1G05990, AT1G06002, AT1G06020, AT1G06030, AT1G06120, AT1G06135, AT1G06137, AT1G06149, AT1G06170, AT1G06260, AT1G06320, AT1G06330, AT1G06370, AT1G06540, AT1G06550, AT1G06580, AT1G06590, AT1G06650, AT1G06700, AT1G06710, AT1G06790, AT1G06810, AT1G06830, AT1G06840,
AT1G07025, AT1G07030, AT1G07160, AT1G07170, AT1G07175, AT1G07190, AT1G07200, AT1G07220, AT1G07310, AT1G07330, AT1G07380, AT1G07440, AT1G07473, AT1G07560, AT1G07580, AT1G07690, AT1G07728, AT1G07747, AT1G07750, AT1G08040, AT1G08050, AT1G08110, AT1G08165, AT1G08210, AT1G08270,
AT1G08315, AT1G08340, AT1G08350, AT1G08390, AT1G08710, AT1G08940, AT1G09026, AT1G09170, AT1G09195, AT1G09250, AT1G09260, AT1G09330, AT1G09370, AT1G09390, AT1G09400, AT1G09440, AT1G09490, AT1G09550, AT1G09625, AT1G09645, AT1G09730, AT1G09880, AT1G09910, AT1G09980, AT1G10040,
AT1G10050, AT1G10090, AT1G10120, AT1G10140, AT1G10160, AT1G10180, AT1G10220, AT1G10280, AT1G10300, AT1G10330, AT1G10340, AT1G10350, AT1G10385, AT1G10390, AT1G10410, AT1G10417, AT1G10455, AT1G10490, AT1G10585, AT1G10650, AT1G10682, AT1G10705, AT1G10745, AT1G10820, AT1G10865,
AT1G10900, AT1G10990, AT1G11050, AT1G11060, AT1G11070, AT1G11100, AT1G11110, AT1G11112, AT1G11160, AT1G11170, AT1G11185, AT1G11240, AT1G11300, AT1G11320, AT1G11330, AT1G11340, AT1G11360, AT1G11370, AT1G11440, AT1G11490, AT1G11500, AT1G11520, AT1G11540, AT1G11572, AT1G11608,
AT1G11620, AT1G11655, AT1G11670, AT1G11700, AT1G11730, AT1G11770, AT1G11905, AT1G11925, AT1G11950, AT1G11960, AT1G11990, AT1G12010, AT1G12020, AT1G12030, AT1G12070, AT1G12130, AT1G12190, AT1G12230, AT1G12244, AT1G12250, AT1G12320, AT1G12380, AT1G12411, AT1G12423, AT1G12440,
AT1G12460, AT1G12470, AT1G12500, AT1G12590, AT1G12630, AT1G12669, AT1G12670, AT1G12760, AT1G12790, AT1G12800, AT1G12890, AT1G12930, AT1G12938, AT1G12990, AT1G13000, AT1G13030, AT1G13050, AT1G13145, AT1G13190, AT1G13230, AT1G13310, AT1G13370, AT1G13380, AT1G13460, AT1G13480,
AT1G13485, AT1G13510, AT1G13520, AT1G13540, AT1G13550, AT1G13609, AT1G13630, AT1G13635, AT1G13680, AT1G13750, AT1G13760, AT1G13820, AT1G13880, AT1G13940, AT1G14010, AT1G14130, AT1G14170, AT1G14200, AT1G14205, AT1G14240, AT1G14250, AT1G14260, AT1G14340, AT1G14390, AT1G14455,
AT1G14460, AT1G14580, AT1G14590, AT1G14600, AT1G14630, AT1G14650, AT1G14688, AT1G14710, AT1G14730, AT1G14755, AT1G14780, AT1G14820, AT1G14930, AT1G14970, AT1G15130, AT1G15190, AT1G15250, AT1G15350, AT1G15400, AT1G15415, AT1G15450, AT1G15490, AT1G15530, AT1G15610, AT1G15630,
AT1G15650, AT1G15670, AT1G15680, AT1G15710, AT1G15757, AT1G15790, AT1G15800, AT1G15840, AT1G15860, AT1G15885, AT1G15890, AT1G15970, AT1G16040, AT1G16170, AT1G16225, AT1G16230, AT1G16250, AT1G16310, AT1G16360, AT1G16430, AT1G16510, AT1G16640, AT1G16670, AT1G16930, AT1G16950,
AT1G17010, AT1G17080, AT1G17145, AT1G17147, AT1G17285, AT1G17300, AT1G17340, AT1G17400, AT1G17450, AT1G17495, AT1G17500, AT1G17600, AT1G17640, AT1G17744, AT1G17830, AT1G17860, AT1G17930, AT1G17940, AT1G17970, AT1G18160, AT1G18170, AT1G18210, AT1G18265, AT1G18270, AT1G18290,
AT1G18360, AT1G18382, AT1G18410, AT1G18470, AT1G18490, AT1G18540, AT1G18660, AT1G18700, AT1G18740, AT1G18820, AT1G18830, AT1G18850, AT1G18900, AT1G18910, AT1G18960, AT1G18980, AT1G19020, AT1G19030, AT1G19060, AT1G19110, AT1G19210, AT1G19240, AT1G19380, AT1G19390, AT1G19410,
AT1G19470, AT1G19485, AT1G19650, AT1G19710, AT1G19810, AT1G19835, AT1G19840, AT1G19860, AT1G19968, AT1G20060, AT1G20310, AT1G20370, AT1G20405, AT1G20410, AT1G20640, AT1G20657, AT1G20720, AT1G20760, AT1G20790, AT1G20816, AT1G20920, AT1G20970, AT1G20990, AT1G21000, AT1G21010,
AT1G21060, AT1G21140, AT1G21150, AT1G21200, AT1G21280, AT1G21286, AT1G21300, AT1G21323, AT1G21326, AT1G21327, AT1G21330, AT1G21380, AT1G21400, AT1G21440, AT1G21520, AT1G21550, AT1G21580, AT1G21651, AT1G21670, AT1G21680, AT1G21722, AT1G21730, AT1G21738, AT1G21770, AT1G21920,
AT1G21960, AT1G21990, AT1G22000, AT1G22010, AT1G22030, AT1G22040, AT1G22060, AT1G22120, AT1G22140, AT1G22180, AT1G22200, AT1G22330, AT1G22403, AT1G22440, AT1G22490, AT1G22550, AT1G22570, AT1G22580, AT1G22651, AT1G22767, AT1G22810, AT1G22830, AT1G22860, AT1G22890, AT1G23000,
AT1G23037, AT1G23100, AT1G23110, AT1G23140, AT1G23201, AT1G23270, AT1G23330, AT1G23340, AT1G23350, AT1G23390, AT1G23510, AT1G23570, AT1G23590, AT1G23600, AT1G23640, AT1G23660, AT1G23710, AT1G23720, AT1G23830, AT1G23840, AT1G23880, AT1G23910, AT1G24068, AT1G24095, AT1G24110,
AT1G24140, AT1G24159, AT1G24160, AT1G24210, AT1G24320, AT1G24330, AT1G24388, AT1G24420, AT1G24440, AT1G24485, AT1G24530, AT1G24600, AT1G24650, AT1G24686, AT1G24733, AT1G25390, AT1G25400, AT1G25422, AT1G25460, AT1G25472, AT1G25500, AT1G25550, AT1G25570, AT1G25988, AT1G26100,
AT1G26130, AT1G26170, AT1G26200, AT1G26270, AT1G26320, AT1G26370, AT1G26380, AT1G26390, AT1G26410, AT1G26420, AT1G26470, AT1G26610, AT1G26660, AT1G26680, AT1G26690, AT1G26773, AT1G26799, AT1G26850, AT1G26860, AT1G26930, AT1G26940, AT1G27020, AT1G27100, AT1G27120, AT1G27170,
AT1G27180, AT1G27190, AT1G27240, AT1G27330, AT1G27350, AT1G27580, AT1G27620, AT1G27695, AT1G27750, AT1G27752, AT1G27850, AT1G27880, AT1G27890, AT1G27900, AT1G27921, AT1G27990, AT1G28007, AT1G28040, AT1G28060, AT1G28080, AT1G28090, AT1G28120, AT1G28250, AT1G28260, AT1G28280,
AT1G28327, AT1G28350, AT1G28375, AT1G28390, AT1G28400, AT1G28465, AT1G28510, AT1G28630, AT1G28640, AT1G28680, AT1G28685, AT1G28740, AT1G28770, AT1G28780, AT1G28790, AT1G28800, AT1G28830, AT1G28840, AT1G28850, AT1G28880, AT1G28930, AT1G28950, AT1G28970, AT1G28980, AT1G28990,
AT1G29000, AT1G29010, AT1G29025, AT1G29060, AT1G29160, AT1G29250, AT1G29270, AT1G29290, AT1G29320, AT1G29360, AT1G29465, AT1G29470, AT1G29580, AT1G29630, AT1G29640, AT1G29650, AT1G29670, AT1G29715, AT1G29720, AT1G29800, AT1G29810, AT1G29830, AT1G29850, AT1G29950, AT1G30020,
AT1G30030, AT1G30050, AT1G30060, AT1G30070, AT1G30080, AT1G30190, AT1G30260, AT1G30280, AT1G30282, AT1G30310, AT1G30320, AT1G30350, AT1G30470, AT1G30473, AT1G30475, AT1G30540, AT1G30550, AT1G30580, AT1G30590, AT1G30600, AT1G30640, AT1G30660, AT1G30690, AT1G30700, AT1G30720,
AT1G30730, AT1G30740, AT1G30757, AT1G30780, AT1G30890, AT1G30910, AT1G30925, AT1G30930, AT1G30945, AT1G30972, AT1G30990, AT1G31050, AT1G31090, AT1G31130, AT1G31175, AT1G31220, AT1G31250, AT1G31274, AT1G31300, AT1G31319, AT1G31335, AT1G31355, AT1G31390, AT1G31400, AT1G31520,
AT1G31530, AT1G31540, AT1G31660, AT1G31690, AT1G31840, AT1G31920, AT1G31935, AT1G31983, AT1G31990, AT1G32045, AT1G32120, AT1G32160, AT1G32172, AT1G32190, AT1G32250, AT1G32410, AT1G32460, AT1G32670, AT1G32690, AT1G32700, AT1G32730, AT1G32763, AT1G32780, AT1G32890, AT1G32920,
AT1G32928, AT1G32930, AT1G32950, AT1G33020, AT1G33030, AT1G33050, AT1G33070, AT1G33090, AT1G33110, AT1G33250, AT1G33260, AT1G33340, AT1G33420, AT1G33430, AT1G33440, AT1G33460, AT1G33475, AT1G33550, AT1G33600, AT1G33700, AT1G33740, AT1G33750, AT1G33780, AT1G33785, AT1G33820,
AT1G33840, AT1G33870, AT1G33880, AT1G33900, AT1G33930, AT1G33970, AT1G34042, AT1G34044, AT1G34046, AT1G34050, AT1G34095, AT1G34097, AT1G34320, AT1G34330, AT1G34350, AT1G34360, AT1G34392, AT1G34420, AT1G34470, AT1G34500, AT1G34545, AT1G34750, AT1G35115, AT1G35170, AT1G35181,
AT1G35200, AT1G35210, AT1G35333, AT1G35340, AT1G35430, AT1G35435, AT1G35461, AT1G35500, AT1G35537, AT1G35570, AT1G35630, AT1G35660, AT1G35700, AT1G35740, AT1G35745, AT1G35780, AT1G35830, AT1G35900, AT1G35960, AT1G35980, AT1G35990, AT1G36060, AT1G36078, AT1G36130, AT1G36150,
AT1G36305, AT1G36350, AT1G36360, AT1G36440, AT1G36445, AT1G36622, AT1G36630, AT1G36640, AT1G36650, AT1G36660, AT1G36700, AT1G36740, AT1G36880, AT1G36890, AT1G36940, AT1G36970, AT1G37037, AT1G37095, AT1G37110, AT1G38065, AT1G40470, AT1G41870, AT1G41875, AT1G42250, AT1G42420,
AT1G42430, AT1G42525, AT1G42888, AT1G42924, AT1G42980, AT1G43000, AT1G43010, AT1G43030, AT1G43040, AT1G43140, AT1G43150, AT1G43320, AT1G43330, AT1G43580, AT1G43660, AT1G43666, AT1G43675, AT1G43690, AT1G43770, AT1G43775, AT1G43835, AT1G43895, AT1G43897, AT1G43940, AT1G43980,
AT1G44000, AT1G44050, AT1G44120, AT1G44130, AT1G44160, AT1G44286, AT1G44510, AT1G44542, AT1G44674, AT1G44707, AT1G44740, AT1G44760, AT1G44790, AT1G44820, AT1G44920, AT1G45010, AT1G45015, AT1G45140, AT1G45150, AT1G45170, AT1G45180, AT1G45207, AT1G45231, AT1G45238, AT1G45242,
AT1G45243, AT1G45244, AT1G45248, AT1G45688, AT1G45760, AT1G46192, AT1G46552, AT1G46840, AT1G46984, AT1G47280, AT1G47330, AT1G47360, AT1G47390, AT1G47400, AT1G47435, AT1G47480, AT1G47495, AT1G47530, AT1G47570, AT1G47606, AT1G47655, AT1G47670, AT1G47705, AT1G47730, AT1G47770,
AT1G47810, AT1G47813, AT1G47830, AT1G47860, AT1G47900, AT1G47940, AT1G47950, AT1G47970, AT1G48060, AT1G48070, AT1G48080, AT1G48090, AT1G48095, AT1G48100, AT1G48120, AT1G48170, AT1G48220, AT1G48268, AT1G48330, AT1G48405, AT1G48430, AT1G48460, AT1G48490, AT1G48610, AT1G48640,
AT1G48680, AT1G48780, AT1G48860, AT1G48980, AT1G49000, AT1G49015, AT1G49030, AT1G49032, AT1G49050, AT1G49150, AT1G49230, AT1G49310, AT1G49330, AT1G49390, AT1G49420, AT1G49450, AT1G49570, AT1G49590, AT1G49700, AT1G49750, AT1G49790, AT1G49800, AT1G49900, AT1G49975, AT1G50000,
AT1G50100, AT1G50120, AT1G50130, AT1G50140, AT1G50220, AT1G50340, AT1G50410, AT1G50450, AT1G50470, AT1G50510, AT1G50570, AT1G50575, AT1G50580, AT1G50670, AT1G50680, AT1G50790, AT1G50820, AT1G50850, AT1G50930, AT1G50950, AT1G50970, AT1G51030, AT1G51130, AT1G51160, AT1G51172,
AT1G51200, AT1G51250, AT1G51270, AT1G51300, AT1G51310, AT1G51340, AT1G51350, AT1G51355, AT1G51400, AT1G51520, AT1G51610, AT1G51620, AT1G51645, AT1G51670, AT1G51750, AT1G51790, AT1G51802, AT1G51805, AT1G51820, AT1G51823, AT1G51850, AT1G51860, AT1G51890, AT1G51900, AT1G51910,
AT1G51920, AT1G52050, AT1G52060, AT1G52070, AT1G52100, AT1G52110, AT1G52120, AT1G52130, AT1G52180, AT1G52191, AT1G52200, AT1G52310, AT1G52315, AT1G52320, AT1G52330, AT1G52420, AT1G52440, AT1G52450, AT1G52470, AT1G52550, AT1G52560, AT1G52565, AT1G52670, AT1G52680, AT1G52700,
AT1G52710, AT1G52720, AT1G52780, AT1G52800, AT1G52810, AT1G52900, AT1G52930, AT1G52950, AT1G53070, AT1G53080, AT1G53110, AT1G53120, AT1G53163, AT1G53180, AT1G53250, AT1G53325, AT1G53330, AT1G53345, AT1G53350, AT1G53370, AT1G53380, AT1G53420, AT1G53430, AT1G53610, AT1G53620,
AT1G53625, AT1G53630, AT1G53633, AT1G53635, AT1G53640, AT1G53660, AT1G53930, AT1G54200, AT1G54380, AT1G54385, AT1G54410, AT1G54420, AT1G54440, AT1G54445, AT1G54450, AT1G54460, AT1G54550, AT1G54610, AT1G54620, AT1G54650, AT1G54700, AT1G54730, AT1G54740, AT1G54750, AT1G54880,
AT1G54905, AT1G54920, AT1G54955, AT1G55040, AT1G55070, AT1G55100, AT1G55221, AT1G55260, AT1G55270, AT1G55360, AT1G55410, AT1G55450, AT1G55470, AT1G55475, AT1G55535, AT1G55550, AT1G55590, AT1G55615, AT1G55650, AT1G55690, AT1G55700, AT1G55750, AT1G55770, AT1G55830, AT1G55840,
AT1G55880, AT1G55915, AT1G55950, AT1G55964, AT1G55980, AT1G56020, AT1G56050, AT1G56090, AT1G56130, AT1G56140, AT1G56145, AT1G56150, AT1G56210, AT1G56270, AT1G56400, AT1G56418, AT1G56423, AT1G56460, AT1G56480, AT1G56540, AT1G56553, AT1G56612, AT1G56630, AT1G56660, AT1G56700,
AT1G57570, AT1G57600, AT1G57650, AT1G57670, AT1G57690, AT1G57700, AT1G57720, AT1G57770, AT1G57780, AT1G57790, AT1G57830, AT1G57840, AT1G57850, AT1G57906, AT1G58055, AT1G58090, AT1G58130, AT1G58225, AT1G58235, AT1G58248, AT1G58280, AT1G58320, AT1G58410, AT1G58590, AT1G59453,
AT1G59550, AT1G59660, AT1G59725, AT1G59740, AT1G59835, AT1G59865, AT1G59880, AT1G59910, AT1G59930, AT1G59970, AT1G60010, AT1G60075, AT1G60095, AT1G60110, AT1G60180, AT1G60200, AT1G60310, AT1G60330, AT1G60370, AT1G60380, AT1G60420, AT1G60460, AT1G60520, AT1G60570, AT1G60630,
AT1G60783, AT1G60890, AT1G60970, AT1G60995, AT1G61100, AT1G61105, AT1G61240, AT1G61270, AT1G61350, AT1G61360, AT1G61370, AT1G61390, AT1G61400, AT1G61420, AT1G61430, AT1G61440, AT1G61460, AT1G61470, AT1G61475, AT1G61480, AT1G61490, AT1G61550, AT1G61600, AT1G61610, AT1G61620,
AT1G61650, AT1G61660, AT1G61667, AT1G61700, AT1G61710, AT1G61770, AT1G61850, AT1G61890, AT1G61900, AT1G61910, AT1G61980, AT1G62010, AT1G62050, AT1G62080, AT1G62085, AT1G62110, AT1G62120, AT1G62130, AT1G62270, AT1G62290, AT1G62301, AT1G62305, AT1G62310, AT1G62370, AT1G62410,
AT1G62421, AT1G62422, AT1G62490, AT1G62510, AT1G62520, AT1G62530, AT1G62550, AT1G62766, AT1G62870, AT1G62880, AT1G62914, AT1G63070, AT1G63205, AT1G63220, AT1G63230, AT1G63240, AT1G63410, AT1G63430, AT1G63470, AT1G63480, AT1G63530, AT1G63600, AT1G63640, AT1G63730, AT1G63740,
AT1G63750, AT1G63770, AT1G63810, AT1G63830, AT1G63860, AT1G63920, AT1G64010, AT1G64035, AT1G64050, AT1G64065, AT1G64107, AT1G64180, AT1G64300, AT1G64320, AT1G64330, AT1G64380, AT1G64385, AT1G64405, AT1G64450, AT1G64530, AT1G64583, AT1G64618, AT1G64625, AT1G64628, AT1G64710,
AT1G64760, AT1G64870, AT1G65080, AT1G65120, AT1G65130, AT1G65140, AT1G65190, AT1G65200, AT1G65280, AT1G65483, AT1G65486, AT1G65490, AT1G65500, AT1G65541, AT1G65550, AT1G65570, AT1G65690, AT1G65720, AT1G65810, AT1G65845, AT1G65850, AT1G65870, AT1G65907, AT1G65940, AT1G65990,
AT1G66060, AT1G66070, AT1G66080, AT1G66090, AT1G66173, AT1G66180, AT1G66190, AT1G66210, AT1G66235, AT1G66345, AT1G66440, AT1G66450, AT1G66460, AT1G66480, AT1G66530, AT1G66553, AT1G66620, AT1G66650, AT1G66690, AT1G66710, AT1G66760, AT1G66780, AT1G66790, AT1G66800, AT1G66830,
AT1G66852, AT1G66855, AT1G66860, AT1G66870, AT1G66880, AT1G66890, AT1G66910, AT1G66920, AT1G66990, AT1G67025, AT1G67050, AT1G67060, AT1G67120, AT1G67130, AT1G67148, AT1G67160, AT1G67180, AT1G67270, AT1G67310, AT1G67325, AT1G67328, AT1G67410, AT1G67455, AT1G67480, AT1G67510,
AT1G67520, AT1G67540, AT1G67570, AT1G67580, AT1G67626, AT1G67635, AT1G67670, AT1G67690, AT1G67700, AT1G67720, AT1G67820, AT1G67850, AT1G67880, AT1G67890, AT1G67900, AT1G67910, AT1G67920, AT1G68110, AT1G68140, AT1G68160, AT1G68220, AT1G68330, AT1G68350, AT1G68360, AT1G68390,
AT1G68400, AT1G68470, AT1G68490, AT1G68552, AT1G68585, AT1G68630, AT1G68680, AT1G68710, AT1G68735, AT1G68810, AT1G68820, AT1G68875, AT1G68905, AT1G68907, AT1G68920, AT1G68930, AT1G68935, AT1G68940, AT1G69020, AT1G69030, AT1G69050, AT1G69070, AT1G69150, AT1G69160, AT1G69170,
AT1G69190, AT1G69340, AT1G69350, AT1G69360, AT1G69510, AT1G69526, AT1G69570, AT1G69572, AT1G69580, AT1G69610, AT1G69660, AT1G69680, AT1G69760, AT1G69790, AT1G69818, AT1G69860, AT1G69890, AT1G69900, AT1G69910, AT1G70100, AT1G70160, AT1G70185, AT1G70200, AT1G70250, AT1G70280,
AT1G70400, AT1G70420, AT1G70430, AT1G70500, AT1G70505, AT1G70550, AT1G70581, AT1G70590, AT1G70630, AT1G70720, AT1G70740, AT1G70750, AT1G70770, AT1G70810, AT1G70860, AT1G70900, AT1G70944, AT1G70960, AT1G70990, AT1G71015, AT1G71020, AT1G71090, AT1G71290, AT1G71350, AT1G71410,
AT1G71460, AT1G71520, AT1G71528, AT1G71691, AT1G71700, AT1G71710, AT1G71780, AT1G71810, AT1G71865, AT1G71870, AT1G71910, AT1G71950, AT1G72010, AT1G72060, AT1G72080, AT1G72110, AT1G72120, AT1G72125, AT1G72140, AT1G72141, AT1G72175, AT1G72210, AT1G72270, AT1G72340, AT1G72410,
AT1G72420, AT1G72490, AT1G72500, AT1G72640, AT1G72690, AT1G72700, AT1G72720, AT1G72760, AT1G72820, AT1G72870, AT1G72880, AT1G72890, AT1G73020, AT1G73050, AT1G73160, AT1G73170, AT1G73210, AT1G73350, AT1G73400, AT1G73430, AT1G73440, AT1G73445, AT1G73480, AT1G73490, AT1G73530,
AT1G73602, AT1G73650, AT1G73655, AT1G73740, AT1G73760, AT1G73850, AT1G73860, AT1G73940, AT1G73950, AT1G73970, AT1G73980, AT1G74010, AT1G74070, AT1G74120, AT1G74140, AT1G74150, AT1G74205, AT1G74250, AT1G74300, AT1G74330, AT1G74350, AT1G74360, AT1G74440, AT1G74448, AT1G74457,
AT1G74680, AT1G74750, AT1G74780, AT1G74790, AT1G74800, AT1G74820, AT1G74830, AT1G74870, AT1G74940, AT1G75140, AT1G75210, AT1G75260, AT1G75460, AT1G75490, AT1G75510, AT1G75550, AT1G75590, AT1G75600, AT1G75620, AT1G75710, AT1G75720, AT1G75810, AT1G75870, AT1G75900, AT1G76070,
AT1G76110, AT1G76120, AT1G76140, AT1G76330, AT1G76360, AT1G76370, AT1G76405, AT1G76440, AT1G76470, AT1G76510, AT1G76520, AT1G76530, AT1G76580, AT1G76600, AT1G76620, AT1G76640, AT1G76770, AT1G76780, AT1G76800, AT1G76870, AT1G76878, AT1G76892, AT1G76910, AT1G76920, AT1G76940,
AT1G76970, AT1G76980, AT1G76994, AT1G77095, AT1G77131, AT1G77145, AT1G77160, AT1G77200, AT1G77220, AT1G77270, AT1G77280, AT1G77290, AT1G77340, AT1G77520, AT1G77525, AT1G77550, AT1G77580, AT1G77610, AT1G77640, AT1G77730, AT1G77746, AT1G77750, AT1G77765, AT1G77770, AT1G77800,
AT1G77820, AT1G77890, AT1G77910, AT1G77930, AT1G77932, AT1G77960, AT1G78010, AT1G78070, AT1G78170, AT1G78190, AT1G78250, AT1G78310, AT1G78330, AT1G78400, AT1G78410, AT1G78420, AT1G78460, AT1G78480, AT1G78530, AT1G78640, AT1G78780, AT1G78830, AT1G78840, AT1G78850, AT1G78860,
AT1G78865, AT1G78915, AT1G78922, AT1G78995, AT1G79030, AT1G79130, AT1G79150, AT1G79190, AT1G79245, AT1G79420, AT1G79570, AT1G79620, AT1G79740, AT1G79870, AT1G79890, AT1G79950, AT1G79970, AT1G80000, AT1G80030, AT1G80200, AT1G80400, AT1G80450, AT1G80500, AT1G80570, AT1G80610,
AT1G80690, AT1G80750, AT1G80800, AT1G80831, AT1G80940, AT1G80950, AT2G01023, AT2G01031, AT2G01050, AT2G01130, AT2G01360, AT2G01410, AT2G01480, AT2G01560, AT2G01600, AT2G01680, AT2G01690, AT2G01720, AT2G01790, AT2G01818, AT2G01990, AT2G02050, AT2G02060, AT2G02061, AT2G02210,
AT2G02330, AT2G02410, AT2G02440, AT2G02515, AT2G02550, AT2G02570, AT2G02700, AT2G02770, AT2G02795, AT2G02835, AT2G02870, AT2G02900, AT2G02960, AT2G03010, AT2G03020, AT2G03100, AT2G03130, AT2G03240, AT2G03250, AT2G03260, AT2G03350, AT2G03360, AT2G03470, AT2G03580, AT2G03810,
AT2G03821, AT2G03850, AT2G03900, AT2G03913, AT2G03915, AT2G03931, AT2G03932, AT2G03933, AT2G03940, AT2G03955, AT2G03972, AT2G04034, AT2G04036, AT2G04046, AT2G04050, AT2G04066, AT2G04070, AT2G04080, AT2G04100, AT2G04115, AT2G04260, AT2G04300, AT2G04360, AT2G04440, AT2G04460,
AT2G04500, AT2G04515, AT2G04540, AT2G04690, AT2G04750, AT2G04800, AT2G04860, AT2G04870, AT2G04925, AT2G05000, AT2G05040, AT2G05110, AT2G05133, AT2G05160, AT2G05171, AT2G05260, AT2G05330, AT2G05360, AT2G05410, AT2G05420, AT2G05635, AT2G05640, AT2G05715, AT2G05750, AT2G05752,
AT2G05760, AT2G05786, AT2G05910, AT2G05915, AT2G05950, AT2G05970, AT2G06000, AT2G06020, AT2G06025, AT2G06090, AT2G06166, AT2G06280, AT2G06400, AT2G06760, AT2G06770, AT2G06775, AT2G06780, AT2G06822, AT2G06880, AT2G06922, AT2G06985, AT2G07070, AT2G07155, AT2G07180, AT2G07190,
AT2G07210, AT2G07300, AT2G07310, AT2G07480, AT2G07483, AT2G07530, AT2G07540, AT2G07640, AT2G07704, AT2G07720, AT2G07740, AT2G08986, AT2G09800, AT2G09860, AT2G09992, AT2G09994, AT2G10014, AT2G10253, AT2G10256, AT2G10300, AT2G10530, AT2G10611, AT2G10800, AT2G10910, AT2G10931,
AT2G10950, AT2G10990, AT2G11135, AT2G11140, AT2G11150, AT2G11170, AT2G11200, AT2G11220, AT2G11240, AT2G11330, AT2G11390, AT2G11462, AT2G11600, AT2G11610, AT2G11620, AT2G11640, AT2G11720, AT2G11891, AT2G11950, AT2G12400, AT2G12462, AT2G12557, AT2G12640, AT2G12646, AT2G12660,
AT2G12730, AT2G12770, AT2G13080, AT2G13115, AT2G13125, AT2G13126, AT2G13146, AT2G13150, AT2G13170, AT2G13190, AT2G13274, AT2G13280, AT2G13295, AT2G13363, AT2G13431, AT2G13469, AT2G13665, AT2G13690, AT2G13710, AT2G13760, AT2G13851, AT2G13910, AT2G13940, AT2G13975, AT2G14070,
AT2G14080, AT2G14090, AT2G14110, AT2G14160, AT2G14290, AT2G14378, AT2G14420, AT2G14500, AT2G14550, AT2G14570, AT2G14635, AT2G14660, AT2G14710, AT2G14810, AT2G14830, AT2G14850, AT2G14870, AT2G14878, AT2G14900, AT2G15012, AT2G15025, AT2G15320, AT2G15327, AT2G15345, AT2G15410,
AT2G15500, AT2G15580, AT2G15610, AT2G15650, AT2G15690, AT2G15740, AT2G15750, AT2G15760, AT2G15780, AT2G15830, AT2G15840, AT2G15950, AT2G16030, AT2G16040, AT2G16210, AT2G16220, AT2G16385, AT2G16530, AT2G16580, AT2G16592, AT2G16595, AT2G16660, AT2G16730, AT2G16750, AT2G16840,
AT2G16860, AT2G16870, AT2G16895, AT2G16900, AT2G16930, AT2G16990, AT2G17000, AT2G17036, AT2G17043, AT2G17050, AT2G17060, AT2G17080, AT2G17110, AT2G17115, AT2G17160, AT2G17340, AT2G17410, AT2G17460, AT2G17490, AT2G17500, AT2G17525, AT2G17590, AT2G17610, AT2G17695, AT2G17705,
AT2G17740, AT2G17760, AT2G17910, AT2G17930, AT2G17970, AT2G18010, AT2G18042, AT2G18070, AT2G18100, AT2G18110, AT2G18115, AT2G18140, AT2G18162, AT2G18190, AT2G18310, AT2G18420, AT2G18480, AT2G18540, AT2G18560, AT2G18630, AT2G18690, AT2G18740, AT2G18750, AT2G18770, AT2G18820,
AT2G18830, AT2G18890, AT2G18910, AT2G18980, AT2G19090, AT2G19130, AT2G19160, AT2G19180, AT2G19210, AT2G19230, AT2G19385, AT2G19440, AT2G19460, AT2G19700, AT2G19790, AT2G19802, AT2G19806, AT2G19880, AT2G19910, AT2G19920, AT2G19940, AT2G19970, AT2G20100, AT2G20298, AT2G20350
